liver acinus
Mus musculus, Alliance of Genome Resources curated wild-type expression

Identifier: EMAPA:35497
Parent terms: part of liver lobule
Aspect: anatomical structure

Genes expressed here (1):
- Lmbr1l (limb region 1 like): (TS28, knock-in reporter)
